# tropomyosin binding

Organism: Drosophila melanogaster
Source: Gene Ontology annotations
Aspect: molecular function
Evidence codes: IBA biological aspect of ancestor; IDA direct assay; IEA electronic annotation; IPI physical interaction

Binding to tropomyosin, a protein associated with actin filaments both in cytoplasm and, in association with troponin, in the thin filament of striated muscle.

Genes annotated directly (4):
- Obsc (Obscurin): enables, IPI with Tm1 PMID:26251439
- up (upheld): enables, IDA PMID:32024695; IBA
- tmod (tropomodulin): enables, IEA; IBA
- Khc (Kinesin heavy chain): enables, IPI with Tm1 PMID:27802167

Identifier: GO:0005523
Parent terms: is a cytoskeletal protein binding
